Organism: Homo sapiens
Source: Enrichr library lncHUB lncRNA Co-Expression
Set type: genes whose expression correlates most with the named gene across public RNA-seq samples
Resource: https://amp.pharm.mssm.edu/lnchub/

Genes (100):
ADGRE2, ANKLE1, ARID1A, ARID1B, ARL17A, ARL17B, ARRDC5, ATAD5, ATG16L2, ATP8B4, ATXN2L, BAHCC1, BTBD18, C11orf21, C9orf43, CARD8, CASP2, CBL, CCDC15, CCDC200, CNTRL, CSF3R, CYB5R5, DENND4B, DNAH1,
DNHD1, DOCK2, EBLN2, FAM117A, FAM186B, FLT3, GAB3, GAPT, GNL3L, GOLGA8H, GOLGA8K, GOLGA8N, GOLGA8O, GOLGA8Q, GOLGA8R, GOLGA8T, HCFC1, HSH2D, ITGA4, KMT2A, KMT2D, LINGO3, LYL1, MACROH2A1, MED12,
MIS18BP1, MPHOSPH9, MRE11, MSH5, NCKAP1L, NFE2, NFRKB, NPAT, NPIPB9, NRROS, NUP210, NUP214, NUTM2G, P2RY8, PARVG, PLCB2, PRAM1, RASGRP2, RBM14, S100PBP, S100Z, SCML2, SF1, SLC35E2A, SPDYE2,
SPDYE21, SPDYE2B, SPDYE3, SPDYE6, SPDYE8, SPDYE9, SPN, SRCAP, SRRM2, TCEANC2, TEC, TEX22, TEX52, TGFBRAP1, TMPPE, TNRC6B, TSPAN32, TSSK4, TUT4, ZMYM3, ZNF169, ZNF445, ZNF619, ZNF70, ZNF852

Gene list: CCDC84-DT
